Organism: Homo sapiens
Source: Human Phenotype Ontology gene annotations

Genes with this phenotype in their diseases (2):
- CYBA (cytochrome b-245 alpha chain): granulomatous disease, chronic, autosomal recessive, cytochrome b-negative (OMIM:233690)
- CYBB (cytochrome b-245 beta chain): granulomatous disease, chronic, X-linked (OMIM:306400)

Phenotype: Deficiency or absence of cytochrome b(-245)
Identifier: HP:0003514
Synonyms: Deficiency or absence of cytochrome b
Parent terms: is a Abnormality of mitochondrial metabolism
